Disease: Coffin-Siris syndrome 3
Species: Rattus norvegicus
Database: Rat Genome Database disease ontology annotations
Description: A Coffin-Siris syndrome that has material basis in an autosomal dominant mutation of the SMARCB1 gene on chromosome 22q11.23.
Identifier: DOID:0070045
Synonyms: autosomal dominant mental retardation 15; CSS3; INTELLECTUAL DISABILITY, AUTOSOMAL DOMINANT 15; MRD15; SMARCB1-RELATED BAFOPATHY
Parent terms: is a Coffin-Siris syndrome
Evidence codes: ISO sequence orthology

Genes annotated directly (1):
- Smarcb1 (SWI/SNF related BAF chromatin remodeling complex subunit B1): ISO from ClinVar PMID:11161377 | susceptibility, ISO from OMIM
